GOMF_ALL_TRANS_RETINOL_DEHYDROGENASE_NADPLUS_ACTIVITY
Mus musculus, MSigDB 2026.2.Mm, GO molecular function

all-trans-retinol dehydrogenase (NAD+) activity

Exact source: GO:0004745

Members (32):
Dhrs9 Akr1c18 Akr1c20 Akr1c21 Akr1c13 Sdr16c5 Rdh8 Rdh19 Akr1c19 Akr1c12 Hsd17b13 Rdh1 Rdh12 Akr1cl Rdh5 Dhrs3 Adh6b Rdh7 Dhrs7c Akr1c14 Akr1c6 Hsd17b6 Adh7 Adh4 Rdh9
Rdh16f2 Adh1 Rdh10 Sdr9c7 Rdh11 Adh6a Rdh16
